Organism: Homo sapiens
Source: DisGeNET, all sources
Class: Disease or Syndrome

Score below 0.1, mostly text-mined (13):
- ABCB4 (ATP binding cassette subfamily B member 4)
- GABPA (GA binding protein transcription factor subunit alpha)
- NFE2L2 (NFE2 like bZIP transcription factor 2)
- PROM1 (prominin 1)
- ENTPD1 (ectonucleoside triphosphate diphosphohydrolase 1)
- CFTR (CF transmembrane conductance regulator)
- EGFR (epidermal growth factor receptor)
- IL2 (interleukin 2)
- PDGFB (platelet derived growth factor subunit B)
- TLR4 (toll like receptor 4)
- TRPS1 (transcriptional repressor GATA binding 1)
- TBK1 (TANK binding kinase 1)
- ACE2 (angiotensin converting enzyme 2)

Disease: Fibrosis of bile duct
UMLS: C0520571
